Phenotype: Asterixis
Species: Homo sapiens
Database: Human Phenotype Ontology gene annotations
Description: A clinical sign indicating a lapse of posture and is usually manifest by a bilateral flapping tremor at the wrist, metacarpophalangeal, and hip joints.
Identifier: HP:0012164
Parent terms: is a Abnormality of movement

Genes with this phenotype in their diseases (5):
- ABCB11 (ATP binding cassette subfamily B member 11): Intrahepatic cholestasis of pregnancy (ORPHA:69665, very rare)
- ABCB4 (ATP binding cassette subfamily B member 4): Intrahepatic cholestasis of pregnancy (ORPHA:69665, very rare)
- ATP8B1 (ATPase phospholipid transporting 8B1): Intrahepatic cholestasis of pregnancy (ORPHA:69665, very rare)
- NR1H4 (nuclear receptor subfamily 1 group H member 4): Intrahepatic cholestasis of pregnancy (ORPHA:69665, very rare)
- SLC25A13 (solute carrier family 25 member 13): Citrullinemia type II (ORPHA:247585, frequent)
